Organism: Homo sapiens
Source: miEAA, miRTarBase mature

microRNAs (6):
- hsa-miR-124-3p
- hsa-miR-126-5p
- hsa-miR-148b-3p
- hsa-miR-326
- hsa-miR-331-3p
- hsa-miR-34a-5p

microRNA set: HOTAIR
